gill
Danio rerio, FishEnrichr library Anatomy GeneRIF

Set type: genes linked to the term through PubMed papers that mention both

Genes (13):
atp2b1a, cdh2, cldnb, ctnnb1, fgfrl1a, fgfrl1b, gcm2, jupa, shha, slc26a3.1, slc26a4, slc26a6l1, sp7
